Organism: Danio rerio
Source: ZFIN single-gene phenotypes, by affected structure or process
Aspect: biological process

Genes whose perturbation gives this phenotype (2):
- atp1b1a (ATPase Na+/K+ transporting subunit beta 1a): (disrupted) atp1b1a<m14/m14> (AB) ZDB-PUB-080327-1
- capn12 (calpain 12): (disrupted) WT + MO1-capn12 ZDB-PUB-161025-17

Phenotype: keratinocyte differentiation
The process in which a relatively unspecialized cell acquires specialized features of a keratinocyte.
Identifier: GO:0030216
Synonyms: keratinocyte cell differentiation
Parent terms: is a epidermal cell differentiation; part of skin development
